Compound: PD081317
Species: Homo sapiens
Database: Probes & Drugs

Targets (4):
- AURKA (aurora kinase A): biochemical pActivity 5.08
- KDR (kinase insert domain receptor): biochemical pActivity 7.55
- TEK (TEK receptor tyrosine kinase): biochemical pActivity 4.6
- MET (MET proto-oncogene, receptor tyrosine kinase): biochemical pActivity 4.7
